Nefazodone
Homo sapiens, Harmonizome dataset DrugBank Drug Targets

A triazole that has formula C25H32ClN5O2. (Chemical Entities of Biological Interest Ontology, CHEBI_7494)

Link: http://www.drugbank.ca/drugs/DB01149
Set type: drug
Association: protein-drug associations by manual literature curation
Measurement: association by literature curation

Genes (10):
ADRA2A HTR1A HTR2A SLC6A4 HTR2C CYP3A7 SLC6A2 ADRA1A ADRA1B SLC6A3
